monilethrix(DOID:0050472)
Caenorhabditis elegans, WormEnrichr library Human Diseases from WormBase 2018

Set type: genes linked to a human disease

Genes (10):
- ifc-2 (IF rod domain-containing protein;Intermediate Filament, C;Intermediate filament protein ifc-2)
- ifb-1 (Intermediate filament protein ifb-1)
- ifa-3 (Intermediate filament protein ifa-3)
- ifd-2 (Intermediate filament protein ifd-2)
- ifa-4 (Intermediate filament protein ifa-4)
- ifc-1 (Intermediate filament protein ifc-1)
- ifd-1 (Intermediate filament protein ifd-1)
- mua-6 (Intermediate filament protein ifa-2)
- ifa-1 (Intermediate filament protein A;Intermediate filament protein ifa-1)
- ifb-2 (Intermediate filament protein ifb-2)
